sebocyte, large intestine
Homo sapiens, Human Reference Atlas ASCT+B tables

Located in: sebaceous gland
Organ: large intestine

Gene markers (1):
keratin 7

Protein markers (1):
keratin 7
